Structure: Tl3 vertebral pre-cartilage condensation
Species: Mus musculus
Database: Alliance of Genome Resources curated wild-type expression
Identifier: EMAPA:19368
Parent terms: part of tail vertebral pre-cartilage condensation
Aspect: anatomical structure

Genes expressed here (1):
- Hoxb6 (homeobox B6): (TS19, RNA in situ) PMID:8104549
